# meiotic DNA integrity checkpoint signaling

Organism: Homo sapiens
Source: Gene Ontology annotations
Aspect: biological process
Evidence codes: IBA biological aspect of ancestor

A signal transduction process that controls cell cycle progression in response to changes in DNA structure by monitoring the integrity of the DNA during meiosis. The DNA integrity checkpoint begins with detection of DNA damage, defects in DNA structure or DNA replication, and ends with signal transduction.

Genes annotated directly (2):
- HUS1 (HUS1 checkpoint clamp component): involved in, IBA
- HUS1B (HUS1 checkpoint clamp component B): involved in, IBA

Identifier: GO:0044778
Synonyms: meiotic DNA integrity checkpoint
Parent terms: is a DNA integrity checkpoint signaling; is a meiotic cell cycle checkpoint signaling
